IQCH (Homo sapiens): relations recorded in curated interaction databases

IQCH interacts with APP (BioGRID) [PMID 21244100, 21832049]; CBX6 (BioGRID) [PMID 26186194]; COL6A2 (IntAct/BioGRID) [PMID 30021884]; MTHFD1 (IntAct/BioGRID) [PMID 30021884]; NEK4 (IntAct/BioGRID) [PMID 25798074].